Organism: Homo sapiens
Source: Harmonizome dataset GO Biological Process Annotations 2015
Set type: biological process

Genes (49):
- BMPR1B (bone morphogenetic protein receptor type 1B)
- XYLT1 (xylosyltransferase 1)
- HS6ST1 (heparan sulfate 6-O-sulfotransferase 1)
- EXT1 (exostosin glycosyltransferase 1)
- FOXL1 (forkhead box L1)
- HS6ST3 (heparan sulfate 6-O-sulfotransferase 3)
- PPARD (peroxisome proliferator activated receptor delta)
- NDST4 (N-deacetylase and N-sulfotransferase 4)
- IGF1 (insulin like growth factor 1)
- GPC1 (glypican 1)
- HS3ST3B1 (heparan sulfate-glucosamine 3-sulfotransferase 3B1)
- B4GALT7 (beta-1,4-galactosyltransferase 7)
- GLCE (glucuronic acid epimerase)
- NDST1 (N-deacetylase and N-sulfotransferase 1)
- NDST3 (N-deacetylase and N-sulfotransferase 3)
- COL2A1 (collagen type II alpha 1 chain)
- EXTL3 (exostosin like glycosyltransferase 3)
- COL11A1 (collagen type XI alpha 1 chain)
- EXTL2 (exostosin like glycosyltransferase 2)
- HS3ST5 (heparan sulfate-glucosamine 3-sulfotransferase 5)
- HPSE (heparanase)
- XYLT2 (xylosyltransferase 2)
- CHST9 (carbohydrate sulfotransferase 9)
- EXT2 (exostosin glycosyltransferase 2)
- HS3ST4 (heparan sulfate-glucosamine 3-sulfotransferase 4)
- SGSH (N-sulfoglucosamine sulfohydrolase)
- CHST8 (carbohydrate sulfotransferase 8)
- GAL3ST3 (galactose-3-O-sulfotransferase 3)
- BMP2 (bone morphogenetic protein 2)
- CHST14 (carbohydrate sulfotransferase 14)
- B3GALT6 (beta-1,3-galactosyltransferase 6)
- IHH (Indian hedgehog signaling molecule)
- NDST2 (N-deacetylase and N-sulfotransferase 2)
- SULF1 (sulfatase 1)
- CYTL1 (cytokine like 1)
- CNMD (chondromodulin)
- B3GAT3 (beta-1,3-glucuronyltransferase 3)
- BMPR2 (bone morphogenetic protein receptor type 2)
- CSGALNACT1 (chondroitin sulfate N-acetylgalactosaminyltransferase 1)
- EXTL1 (exostosin like glycosyltransferase 1)
- DSE (dermatan sulfate epimerase)
- IL17F (interleukin 17F)
- HS6ST2 (heparan sulfate 6-O-sulfotransferase 2)
- CANT1 (calcium activated nucleotidase 1)
- PXYLP1 (2-phosphoxylose phosphatase 1)
- CSGALNACT2 (chondroitin sulfate N-acetylgalactosaminyltransferase 2)
- GAL3ST4 (galactose-3-O-sulfotransferase 4)
- SULF2 (sulfatase 2)
- ADAMTS12 (ADAM metallopeptidase with thrombospondin type 1 motif 12)

Gene set: proteoglycan metabolic process
The chemical reactions and pathways involving proteoglycans, any glycoprotein in which the carbohydrate units are glycosaminoglycans. (Gene Ontology, GO_0006029)
Link: http://amigo.geneontology.org/amigo/term/GO:0006029
